proximal/distal axis specification
Bos taurus, Gene Ontology annotations

The establishment, maintenance and elaboration of the proximal/distal axis. The proximal/distal axis is defined by a line that runs from main body (proximal end) of an organism outward (distal end).

Identifier: GO:0009946
Synonyms: proximodistal axis specification
Parent terms: is a axis specification; part of proximal/distal pattern formation
Aspect: biological process
Evidence codes: IEA electronic annotation

Genes annotated directly (1):
- SIX3 (SIX homeobox 3): involved in, IEA
